Gene set: Ankylosis
Species: Homo sapiens
Database: Enrichr library Jensen DISEASES
Set type: genes associated with a disease
Resource: http://diseases.jensenlab.org/

Genes (22):
ACVR1 ANKH BGLAP BMP2 DKK1 ENPP1 FGF2 GDF5 GDF7 HEBP1 IBSP MIOS NOG PLCB4 PTH1R RPF1 RUNX2 SHOX2 SP7 SPP1 TAF1 ZNF658
